Relations of Homo sapiens SYT7 in MSigDB transcription factor motif sets, through Pathway Commons

SYT7 has its expression controlled by GATA1; GATA6; GTF2A1; GTF2A2; GTF3A; LMO2; MAX; MAZ; MYC; PTF1A; SMAD3; SPI1; TCF3; ZBTB14.